GO term: diadenosine tetraphosphate biosynthetic process
Species: Caenorhabditis elegans
Database: Gene Ontology annotations
Description: The chemical reactions and pathways resulting in the formation of diadenosine tetraphosphate, a derivative of the nucleoside adenosine with four phosphate groups attached.
Identifier: GO:0015966
Synonyms: diadenosine tetraphosphate anabolism; diadenosine tetraphosphate biosynthesis; diadenosine tetraphosphate formation; diadenosine tetraphosphate synthesis
Parent terms: is a diadenosine polyphosphate biosynthetic process
Aspect: biological process
Evidence codes: ISS sequence or structural similarity

Genes annotated directly (1):
- gars-1 (Glycine--tRNA ligase): involved in, ISS
